CV 1808
Homo sapiens, Probes & Drugs

Targets (4):
- ADORA2A (adenosine A2a receptor): agonist; biochemical pActivity 7.1; cellular pActivity 7.58
- ADORA1 (adenosine A1 receptor): biochemical pActivity 6.22
- ADORA2B (adenosine A2b receptor): biochemical pActivity 7.74
- DYRK1A (dual specificity tyrosine phosphorylation regulated kinase 1A): biochemical pActivity 5.17
